Organism: Homo sapiens
Source: Harmonizome dataset DisGeNET Gene-Disease Associations
Set type: disease
Association: gene-disease associations curated from genetic association studies
Measurement: genetic association by data aggregation from genome-wide association and other genetic association studies

Genes (16):
- ACTG2 (actin gamma 2, smooth muscle)
- ATP7B (ATPase copper transporting beta)
- CCND1 (cyclin D1)
- CD34 (CD34 molecule)
- GH1 (growth hormone 1)
- IL6 (interleukin 6)
- LMOD1 (leiomodin 1)
- MPRIP (myosin phosphatase Rho interacting protein)
- MYH11 (myosin heavy chain 11)
- MYLK (myosin light chain kinase)
- PRKAR1A (protein kinase cAMP-dependent type I regulatory subunit alpha)
- RIPK3 (receptor interacting serine/threonine kinase 3)
- SDHB (succinate dehydrogenase complex iron sulfur subunit B)
- SMUG1 (single-strand-selective monofunctional uracil-DNA glycosylase 1)
- TSC1 (TSC complex subunit 1)
- TSC2 (TSC complex subunit 2)

Set: Heart Neoplasm
Link: https://www.disgenet.org/browser/0/1/0/C0018809
